# FZD7

Organism: Homo sapiens
Source: Harmonizome dataset Pathway Commons Protein-Protein Interactions
Set type: interacting protein
Association: protein-protein associations from low-throughput or high-throughput protein-protein interaction data
Measurement: association by data aggregation

frizzled class receptor 7. Members of the 'frizzled' gene family encode 7-transmembrane domain proteins that are receptors for Wnt signaling proteins. The FZD7 protein contains an N-terminal signal sequence, 10 cysteine residues typical of the cysteine-rich extracellular domain of Fz family members, 7 putative transmembrane domains, and an intracellular C-terminal tail with a PDZ domain-binding motif. FZD7 gene expression may downregulate APC function and enhance beta-catenin-mediated signals in poorly differentiated human esophageal carcinomas. [provided by RefSeq, Jul 2008] (NCBI Entrez Gene Database, 8324)

Genes (36):
- DVL1 (dishevelled segment polarity protein 1)
- UBC (ubiquitin C)
- GNG8 (G protein subunit gamma 8)
- ARRB1 (arrestin beta 1)
- CTNNB1 (catenin beta 1)
- DVL3 (dishevelled segment polarity protein 3)
- GNA15 (G protein subunit alpha 15)
- GNG2 (G protein subunit gamma 2)
- DLG1 (discs large MAGUK scaffold protein 1)
- GNB1 (G protein subunit beta 1)
- GNG12 (G protein subunit gamma 12)
- UBQLN1 (ubiquilin 1)
- GNG10 (G protein subunit gamma 10)
- UBQLN4 (ubiquilin 4)
- GNG3 (G protein subunit gamma 3)
- GNA14 (G protein subunit alpha 14)
- ARRB2 (arrestin beta 2)
- GNB2 (G protein subunit beta 2)
- PARD6A (par-6 family cell polarity regulator alpha)
- ARR3 (arrestin 3)
- DLG4 (discs large MAGUK scaffold protein 4)
- GNAQ (G protein subunit alpha q)
- DVL2 (dishevelled segment polarity protein 2)
- GNA11 (G protein subunit alpha 11)
- SAG (S-antigen visual arrestin)
- MAGI3 (membrane associated guanylate kinase, WW and PDZ domain containing 3)
- SDCBP (syndecan binding protein)
- GNB4 (G protein subunit beta 4)
- GNG5 (G protein subunit gamma 5)
- GNG13 (G protein subunit gamma 13)
- DACT1 (dishevelled binding antagonist of beta catenin 1)
- GNB3 (G protein subunit beta 3)
- GNG7 (G protein subunit gamma 7)
- DLG2 (discs large MAGUK scaffold protein 2)
- WNT3 (Wnt family member 3)
- GNG4 (G protein subunit gamma 4)

Link: http://www.ncbi.nlm.nih.gov/gene/8324
